# gstm3

Organism: Homo sapiens
Source: Harmonizome dataset GeneRIF Biological Term Annotations
Set type: biological term
Association: gene-biological term associations from literature-supported statements describing functions of genes
Measurement: association by literature curation

glutathione S-transferase mu 3 (brain). Cytosolic and membrane-bound forms of glutathione S-transferase are encoded by two distinct supergene families. At present, eight distinct classes of the soluble cytoplasmic mammalian glutathione S-transferases have been identified: alpha, kappa, mu, omega, pi, sigma, theta and zeta. This gene encodes a glutathione S-transferase that belongs to the mu class. The mu class of enzymes functions in the detoxification of electrophilic compounds, including carcinogens, therapeutic drugs, environmental toxins and products of oxidative stress, by conjugation with glutathione. The genes encoding the mu class of enzymes are organized in a gene cluster on chromosome 1p13.3 and are known to be highly polymorphic. These genetic variations can change an individual's susceptibility to carcinogens and toxins as well as affect the toxicity and efficacy of certain drugs. Mutations of this class mu gene have been linked with a slight increase in a number of cancers, likely due to exposure with environmental toxins. Alternative splicing results in multiple transcript variants. [provided by RefSeq, Nov 2008] (NCBI Entrez Gene Database, 2947)

Genes (8):
- CYP1A1 (cytochrome P450 family 1 subfamily A member 1)
- FXYD3 (FXYD domain containing ion transport regulator 3)
- GSTA1 (glutathione S-transferase alpha 1)
- GSTM1 (glutathione S-transferase mu 1)
- GSTM3 (glutathione S-transferase mu 3)
- GSTP1 (glutathione S-transferase pi 1)
- GSTT1 (glutathione S-transferase theta 1)
- S100A11 (S100 calcium binding protein A11)
